Organism: Homo sapiens
Source: Harmonizome dataset DisGeNET Gene-Disease Associations
Set type: disease
Association: gene-disease associations curated from genetic association studies
Measurement: genetic association by data aggregation from genome-wide association and other genetic association studies

Genes (11):
AGER CHI3L1 CPAP CXCL8 HMGB1 IFIH1 IFNA1 IFNA13 IL17A SCGB1A1 TLR4

Gene set: Acute Bronchiolitis
Link: https://www.disgenet.org/browser/0/1/0/C0001311
